Organism: Homo sapiens
Source: Enrichr library Orphanet Augmented 2021
Set type: genes associated with a disease
Resource: http://www.orphadata.org/

Genes (101):
ACTA1, ACTMAP, ACTN3, ADSL, ANKRD23, APOBEC2, ASB10, ASB16, ATP1B4, ATP2A1, ATXN7L2, BCKDHA, C10orf71, C19orf47, C8G, CALML6, CAV3, CHRNA10, CHRND, CKM, COQ10A, COQ8A, COX6A2, CPT1B, CSRP3,
CUTC, DHRS7C, DUSP13B, EMC9, ENO3, FASTKD4, FITM1, FSD2, GAMT, GCDH, HJV, HRC, INHBE, ITGB1BP2, KBTBD13, KLHL30, KLHL40, LCAT, LMOD2, LRRC14B, LRRC30, LRRC39, MCRIP2, METTL17, MRPL2,
MSS51, MYBPC2, MYF6, MYH3, MYH6, MYH7, MYL1, MYL11, MYL2, MYL3, MYO18B, NMRK2, NRAP, OXA1L, PAM16, PGAM2, PMPCA, POPDC2, PPP1R3A, PPP2R3B, PRSS42P, PRSS44P, PTGES3L, PYGM, RAPSN,
RPL7P3, RPP25L, RPUSD4, SCN4A, SGCA, SLC26A6, SMCO1, SMPX, SMYD1, SRL, SRPK3, STAC3, STYXL2, SYNPO2L, TCAP, TMEM143, TMOD4, TNNC1, TNNI1, TRIM54, TRIM63, TUT1, UCP3, UNC45B, XIRP1,
ZNF784

Set: Glycogen storage disease due to muscle beta-enolase deficiency ORPHA:99849
